dynein complex
Sus scrofa, Gene Ontology annotations

Any of several large complexes that contain two or three dynein heavy chains and several light chains, and have microtubule motor activity.

Identifier: GO:0030286
Parent terms: is a microtubule associated complex; is a catalytic complex
Child terms with annotated genes: axonemal dynein complex (15); cytoplasmic dynein complex (20)
Aspect: cellular component
Evidence codes: IBA biological aspect of ancestor; IEA electronic annotation

Genes annotated directly: part of, IEA (14):
DNAH8, DNAL4, DNAH12, DNAH10, DYNLL1, DNAH2, DNAH5, DYNC2H1, A0A287AT10, DNAH7, DNAH3, DYNLL2, DNAH14, DYNC1H1

Genes annotated directly: part of, IEA; IBA (5):
DNAH1, DNAH11, DNAH17, DNAH6, DNAH9

Further genes annotated to more specific terms (25):
- DYNLT3 (dynein light chain Tctex-type 3)
- DYNC1I2 (dynein cytoplasmic 1 intermediate chain 2)
- DYNC1LI1 (dynein cytoplasmic 1 light intermediate chain 1)
- SNX4 (sorting nexin 4)
- DYNLT1 (dynein light chain Tctex-type 1)
- DRC2 (dynein regulatory complex subunit 2)
- DYNC2I2 (dynein 2 intermediate chain 2)
- DYNC1LI2 (dynein cytoplasmic 1 light intermediate chain 2)
- DYNLRB1 (dynein light chain roadblock-type 1)
- DYNC1I1 (dynein cytoplasmic 1 intermediate chain 1)
- DNAAF19 (dynein axonemal assembly factor 19)
- DYNC2LI1 (dynein cytoplasmic 2 light intermediate chain 1)
- DNAI1 (dynein axonemal intermediate chain 1)
- DYNLT5 (dynein light chain Tctex-type family member 5)
- NUDCD3 (NudC domain containing 3)
- DYNLRB2 (dynein light chain roadblock-type 2)
- DRC1 (dynein regulatory complex subunit 1)
- DYNLT2B (dynein light chain Tctex-type 2B)
- DYNLT2 (dynein light chain Tctex-type 2)
- DYNLT4 (dynein light chain Tctex-type 4)
- DNAI3 (dynein axonemal intermediate chain 3)
- DNAI2 (dynein axonemal intermediate chain 2)
- DYNC2I1 (dynein 2 intermediate chain 1)
- DNAI4 (dynein axonemal intermediate chain 4)
- NME8 (NME/NM23 family member 8)
